Organism: Homo sapiens
Source: KEA3, PhosphoSitePlus 2021 library
Content: substrates from PhosphoSitePlus

Substrates (9):
FBXW7, SNCB, CALU, SNCA, PLK1, CPAP, NPM1, YWHAE, TP73

Kinase: PLK2 (polo like kinase 2)
